Organism: Homo sapiens
Source: DGIdb

Targets (19):
- IDH1 (isocitrate dehydrogenase (NADP(+)) 1): DTC
- REEP5 (receptor accessory protein 5): PharmGKB
- HTR1A (5-hydroxytryptamine receptor 1A): PharmGKB
- KCNH2 (potassium voltage-gated channel subfamily H member 2): DTC
- CDK1 (cyclin dependent kinase 1): DTC
- JUN (Jun proto-oncogene, AP-1 transcription factor subunit): DTC
- TP53 (tumor protein p53): DTC
- SRP19 (signal recognition particle 19): PharmGKB
- CFL1 (cofilin 1): DTC
- P3H3 (prolyl 3-hydroxylase 3): PharmGKB
- ATXN2 (ataxin 2): DTC
- AR (androgen receptor): DTC
- TH (tyrosine hydroxylase): NCI
- SLC6A4 (solute carrier family 6 member 4): inhibitor; ChEMBL, GuideToPharmacology, TEND, TTD, TdgClinicalTrial
- CYP2C18 (cytochrome P450 family 2 subfamily C member 18): PharmGKB
- CYP3A4 (cytochrome P450 family 3 subfamily A member 4): DTC
- DRD1 (dopamine receptor D1): DTC
- SLC6A3 (solute carrier family 6 member 3): TdgClinicalTrial
- COMT (catechol-O-methyltransferase): PharmGKB

Compound: SERTRALINE HYDROCHLORIDE
